# campaniform sensillum L3-2 of wing vein L3

Organism: Drosophila melanogaster
Source: FlyBase phenotype annotations (phenotypic class, or the anatomical structure affected)

Medial of the three dorsal campaniform sensilla of wing vein L3. It is a large circular sensillum, with a high profile and a distinct discontinuity between the dome and socket.

Genes whose perturbation gives this phenotype (1):
- tt (tilt): tt<1> PMID:40747252

Identifier: FBbt:00004088
Synonyms: d.L.III 2; L3-2; middle sensillum; sensillum campaniformium L3-2 of wing vein L3
Parent terms: is a wing campaniform sensillum; part of wing vein L3
